presynapse
Canis lupus familiaris, Gene Ontology annotations

The part of a synapse that is part of the presynaptic cell.

Identifier: GO:0098793
Synonyms: presynaptic terminal
Parent terms: is a cellular anatomical structure; part of synapse
Child terms with annotated genes: synaptic vesicle (126); presynaptic membrane (94); terminal bouton (28); axon terminus (59); presynaptic active zone (54); presynaptic endosome (5); presynaptic endocytic zone (3); presynaptic cytosol (11); presynaptic cytoskeleton (12)
Aspect: cellular component
Evidence codes: IBA biological aspect of ancestor; IEA electronic annotation; ISS sequence or structural similarity

Genes annotated directly (9):
- CPLX2 (complexin 2): is active in, IEA | located in, IEA
- DNAJC5 (DnaJ heat shock protein family (Hsp40) member C5): is active in, IBA; IEA | located in, IEA
- DNMBP (dynamin binding protein): located in, ISS
- HTR2A (5-hydroxytryptamine receptor 2A): located in, ISS; IEA
- PRSS12 (serine protease 12): is active in, IEA | located in, IEA
- RNF216 (ring finger protein 216): is active in, IBA
- SCRIB (scribble planar cell polarity protein): located in, ISS; IEA
- SPHK1 (sphingosine kinase 1): is active in, IEA | located in, IEA
- SYN1 (synapsin I): located in, IEA; ISS

Genes annotated directly: is active in, IEA (31):
NAPEPLD, PRUNE2, DVL1, SEMA7A, S1PR1, UBE2M, CADPS2, THY1, S1PR4, AP1S1, CNRIP1, AP3B2, PRAF2, PPFIA4, GAD1, FBXO45, DGKQ, TRPC5, PTK2B, S1PR2, RGS7BP, NPTX2, RPL22, KCNJ8, S1PR3,
S1PR5, NPY5R, DISC1, CNTN6, DNM3, BDNF

Genes annotated directly: located in, IEA (99):
- A0A8I3NAH0
- A0A8I3RTL1
- ADRA2A (adrenoceptor alpha 2A)
- AP2A1 (adaptor related protein complex 2 subunit alpha 1)
- AP2B1 (adaptor related protein complex 2 subunit beta 1)
- AP3M2 (adaptor related protein complex 3 subunit mu 2)
- ARHGAP44 (Rho GTPase activating protein 44)
- ATP2B3 (ATPase plasma membrane Ca2+ transporting 3)
- ATP6AP1 (ATPase H+ transporting accessory protein 1)
- ATP6V0A4 (ATPase H+ transporting V0 subunit a4)
- ATP6V0D1 (ATPase H+ transporting V0 subunit d1)
- ATP6V1A (ATPase H+ transporting V1 subunit A)
- ATP6V1D (ATPase H+ transporting V1 subunit D)
- ATP6V1H (ATPase H+ transporting V1 subunit H)
- BLTP1 (bridge-like lipid transfer protein family member 1)
- BMP2K (BMP2 inducible kinase)
- BRSK1 (BR serine/threonine kinase 1)
- BSN (bassoon presynaptic cytomatrix protein)
- C1QL1 (complement C1q like 1)
- C9orf72 (C9orf72-SMCR8 complex subunit)
- CABP4 (calcium binding protein 4)
- CACNB2 (calcium voltage-gated channel auxiliary subunit beta 2)
- CADPS (calcium dependent secretion activator)
- CANX (calnexin)
- CAPN2 (calpain 2)
- CHRD (chordin)
- CHRNA1 (cholinergic receptor nicotinic alpha 1 subunit)
- CHRNA2 (cholinergic receptor nicotinic alpha 2 subunit)
- CHRNA3 (cholinergic receptor nicotinic alpha 3 subunit)
- CHRNA5 (cholinergic receptor nicotinic alpha 5 subunit)
- CHRNA6 (cholinergic receptor nicotinic alpha 6 subunit)
- CHRNB3 (cholinergic receptor nicotinic beta 3 subunit)
- CYP46A1 (cytochrome P450 family 46 subfamily A member 1)
- DIAPH1 (diaphanous related formin 1)
- DLG4 (discs large MAGUK scaffold protein 4)
- DNAJC6 (DnaJ heat shock protein family (Hsp40) member C6)
- DNM1 (dynamin 1)
- DOC2B (double C2 domain beta)
- ERC1 (ELKS/RAB6-interacting/CAST family member 1)
- ERC2 (ELKS/RAB6-interacting/CAST family member 2)
- FBXL20 (F-box and leucine rich repeat protein 20)
- FCHO2 (FCH and mu domain containing endocytic adaptor 2)
- FXR1 (FMR1 autosomal homolog 1)
- FXR2 (FMR1 autosomal homolog 2)
- GIT1 (GIT ArfGAP 1)
- GIT2 (GIT ArfGAP 2)
- GRIN3A (glutamate ionotropic receptor NMDA type subunit 3A)
- GRK2 (G protein-coupled receptor kinase 2)
- GRK3 (G protein-coupled receptor kinase 3)
- GRM2 (glutamate metabotropic receptor 2)
- GSK3B (glycogen synthase kinase 3 beta)
- ITSN2 (intersectin 2)
- KCNH1 (potassium voltage-gated channel subfamily H member 1)
- LIN7A (lin-7 homolog A, crumbs cell polarity complex component)
- LIN7B (lin-7 homolog B, crumbs cell polarity complex component)
- LIN7C (lin-7 homolog C, crumbs cell polarity complex component)
- LOC119867035 (intersectin-1-like)
- METTL5 (methyltransferase 5, N6-adenosine)
- MX1 (MX dynamin like GTPase 1)
- MX2 (MX dynamin like GTPase 2)
- NGFR (nerve growth factor receptor)
- NLGN1 (neuroligin 1)
- NOG (noggin)
- NRN1 (neuritin 1)
- OPHN1 (oligophrenin 1)
- OPRM1 (opioid receptor mu 1)
- PRKN (parkin RBR E3 ubiquitin protein ligase)
- QTRT1 (queuine tRNA-ribosyltransferase catalytic subunit 1)
- RAB3A (RAB3A, member RAS oncogene family)
- RPH3AL (rabphilin 3A like (without C2 domains))
- SGIP1 (SH3GL interacting endocytic adaptor 1)
- SLC22A1 (solute carrier family 22 member 1)
- SLC22A2 (solute carrier family 22 member 2)
- SLC22A3 (solute carrier family 22 member 3)
- SLC29A4 (solute carrier family 29 member 4)
- SLC2A1 (solute carrier family 2 member 1)
- SLC32A1 (solute carrier family 32 member 1)
- SLC4A8 (solute carrier family 4 member 8)
- SLC5A7 (solute carrier family 5 member 7)
- SLC6A1 (solute carrier family 6 member 1)
- SLC6A4 (solute carrier family 6 member 4)
- SMCR8 (SMCR8-C9orf72 complex subunit)
- SNAP23 (synaptosome associated protein 23)
- SNAP25 (synaptosome associated protein 25)
- SNAP29 (synaptosome associated protein 29)
- SNAP47 (synaptosome associated protein 47)
- STX1B (syntaxin 1B)
- STXBP2 (syntaxin binding protein 2)
- STXBP3 (syntaxin binding protein 3)
- SV2A (synaptic vesicle glycoprotein 2A)
- SYNJ1 (synaptojanin 1)
- SYT11 (synaptotagmin 11)
- SYT12 (synaptotagmin 12)
- SYT4 (synaptotagmin 4)
- TBC1D24 (TBC1 domain family member 24)
- TPRG1L (tumor protein p63 regulated 1 like)
- UNC13A (unc-13 homolog A)
- UNC13B (unc-13 homolog B)
- UNC13C (unc-13 homolog C)

Genes annotated directly: is active in, IBA | located in, IEA (5):
- AAK1 (AP2 associated kinase 1)
- SH3GL1 (SH3 domain containing GRB2 like 1, endophilin A2)
- SYNJ2 (synaptojanin 2)
- SH3GL2 (SH3 domain containing GRB2 like 2, endophilin A1)
- HIP1 (huntingtin interacting protein 1)

Further genes annotated to more specific terms (244):
A0A8I3N6N7 A0A8I3P9Q7 A0A8I3PF02 A0A8I3PXP0 ADAM23 ADCY8 ADGRL1 AMPH ANKS1B ANO2 AP2M1 AP3D1 ATM ATP2B1 ATP2B2 ATP6AP2 ATP6V0A1 ATP6V0C ATP6V1B2 ATP6V1C1 ATP6V1F ATP6V1G1 ATP6V1G2 ATP6V1G3 BIN1
BORCS5 C1QA C1QB C1QC CACNA1A CACNA1D CACNA2D3 CADM1 CADM3 CALB1 CALB2 CDH2 CDH8 CHRNA4 CHRNA7 CLCN3 CLCN4 CLCN5 CLN3 CLTA CLTB CLTC CNTNAP4 COPS5 CPLX1
CPLX3 CPLX4 CRHR2 CTNNA2 CTNNB1 DAO DNM1L DOC2A DRD2 DTNBP1 EFNB1 EFNB3 EGFLAM EPHA4 EPHB2 ERBB4 FAM107A FLRT2 FMR1 FZD3 GABRA2 GAD2 GHRH GLRA3 GPR151
GRIK2 GRIK3 GRIK4 GRIK5 GRIN2A GRIPAP1 GRM7 HCN1 HTR1B HTT IGSF21 IL31RA ITGA3 KCNA1 KCNA2 KCNA6 KCNC1 KCNC2 KCNC3 KCNC4 KCNJ3 KCNJ9 KCNMA1 KCTD12 KCTD16
KCTD21 KCTD8 LAMP1 LAMP5 LGI3 LOC119868890 LOC483960 LPAR2 LRFN3 LRRK2 MCTP1 MCTP2 MICAL1 MPP4 MT-III NAPA NAPB NCSTN NDEL1 NEFL NGF NMU NOS1 NRXN1 NRXN2
NRXN3 NTF3 NTF4 NTNG2 NTRK2 NTS OTOF PCDH8 PCLO PDYN PENK PHAF1 PI4K2A PICALM PICK1 PIK3C3 PNISR PNOC PPFIA1 PPFIA2 PPFIA3 PPFIBP1 PPFIBP2 PPT1 PRKCB
PRKCG PRNP PTPRS RAB26 RAB5A RAB7A RABAC1 RAD51 RIMS1 RIMS2 RIMS3 RIMS4 RNF112 ROGDI ROR1 RPH3A SCAMP1 SCAMP5 SCGN SCN9A SEMA4C SENP7 SEPTIN1 SLC17A5 SLC17A6
SLC17A7 SLC17A8 SLC18A1 SLC18A2 SLC18A3 SLC18B1 SLC1A1 SLC30A3 SLC35D3 SLC35F1 SLC35G2 SLC6A17 SLC6A2 SLC6A3 SLC8A3 SLC9A6 SLC9B2 SNAP91 SNAPIN SNCA SNCB SNCG SNX4 STON1 STX10
STX11 STX12 STX19 STX1A STX2 STX7 SUMO3 SV2B SV2C SVOP SYAP1 SYN2 SYN3 SYNDIG1 SYNGR1 SYNGR2 SYNGR3 SYNGR4 SYNPR SYP SYPL1 SYPL2 SYT1 SYT13 SYT2
SYT5 SYT7 SYT8 TAFA4 TENM2 TH TMEM163 TMEM230 TNN TOR1A TPBG TRIM9 TSPOAP1 UBE3A USP14 VAC14 VAMP4 VPS11 ZNRF2
